seminal vesicle atrophy
Mus musculus, Mouse Genome Informatics, Mammalian Phenotype annotations of single-gene genotypes

acquired size diminution of the seminal vesicles, associated with wasting as from death and reabsorption of cells, diminished cellular proliferation, decreased cellular volume, pressure, ischemia, malnutrition, reduced function or malfunction, or hormonal changes

Identifier: MP:0013319
Synonyms: atrophic gonecysts; atrophic seminal glands; atrophic seminal vesicles; gonecyst atrophy; seminal gland atrophy
Parent terms: is a small seminal vesicle

Genes whose perturbation gives this phenotype (2):
- Plag1 (pleiomorphic adenoma gene 1): Plag1<tm1Wjmv>/Plag1<tm1Wjmv> PMID:15606491
- Rarg (retinoic acid receptor, gamma): Rarg<tm1Ipc>/Rarg<tm1Ipc> PMID:8388780
